negative regulation of mast cell activation involved in immune response
Canis lupus familiaris, Gene Ontology annotations

Any process that stops, prevents, or reduces the frequency, rate, or extent of mast cell activation as part of an immune response.

Identifier: GO:0033007
Parent terms: is a negative regulation of immune effector process; is a negative regulation of mast cell activation; is a negative regulation of immune response
Regulates: negatively regulates mast cell activation involved in immune response
Aspect: biological process
Evidence codes: IEA electronic annotation

Genes annotated directly (1):
- FER (FER tyrosine kinase): involved in, IEA
